Phenotype: preputial gland inflammation
Species: Mus musculus
Database: Mouse Genome Informatics, Mammalian Phenotype annotations of single-gene genotypes
Description: local accumulation of fluid, plasma proteins, and leukocytes in any of the paired, lobulated, modified sebaceous glands located in the inguinal region adjacent to the penis and vagina, with pheromonal functions in male rodents; in males, the preputial gland empties into the preputial cavity and in females, the preputial (aka clitoral) gland duct empties into the clitoral fossa
Identifier: MP:0013905
Synonyms: preputial inflammation
Parent terms: is a reproductive system inflammation; is a abnormal sex gland physiology

Genes whose perturbation gives this phenotype (2):
- Gt(ROSA)26Sor (gene trap ROSA 26, Philippe Soriano): Gt(ROSA)26Sor<tm1.1(DUX4*)Plj>/Gt(ROSA)26Sor<tm1.1(DUX4*)Plj> PMID:29415061
- Slc33a1 (solute carrier family 33 (acetyl-CoA transporter), member 1): Slc33a1<tm1.1Lpu>/Slc33a1<+> PMID:24828632
